# peroxisomal importomer complex

Organism: Homo sapiens
Source: Gene Ontology annotations
Aspect: cellular component
Evidence codes: IBA biological aspect of ancestor; IPI physical interaction

A protein complex responsible for transporting proteins into the peroxisomal matrix. An example of this complex is Pex14 found in S. cerevisae which has 9 core components and 12 transient interaction partners.

Genes annotated directly (2):
- PEX13 (peroxisomal biogenesis factor 13): part of, IPI PMID:38632234; IBA
- PEX14 (peroxisomal biogenesis factor 14): part of, IPI PMID:38632234; IBA

Identifier: GO:1990429
Synonyms: peroxisomal import pore; peroxisomal protein import machinery
Parent terms: is a transporter complex
